# SOFALCONE

Organism: Homo sapiens
Source: DGIdb

Targets (7):
- USP1 (ubiquitin specific peptidase 1): DTC
- VDR (vitamin D receptor): DTC
- KAT2A (lysine acetyltransferase 2A): DTC
- NFE2L2 (NFE2 like bZIP transcription factor 2): DTC
- BLM (BLM RecQ like helicase): DTC
- GMNN (geminin DNA replication inhibitor): DTC
- HPGD (15-hydroxyprostaglandin dehydrogenase): DTC
